Set: PMC8253833-41467 2021 24386 MOESM5 ESM.xlsx-CTC Up genes-Supplementary Data 3 Genes List And Pathway Enrichments Result Of CTCs Up-Regulated Genes From Primary Tumor
Species: Homo sapiens
Database: Enrichr library Rummagene signatures
Study: PMC8253833
Set type: gene sets mined from supplementary tables of open-access papers
Resource: https://rummagene.com/

Labelled up (782):
ABCC4 ABO ACRBP ACSBG1 ACTA1 ACTB ACTC1 ACTN1 ACTR10 ADD3 ADGRE1 ADIPOR1 AFAP1 AHSP ALAS2 ALOX12 AMD1 AMIGO2 ANGPT1 ANK1 ANKRD28 ANKRD33B ANKRD55 ANO6 ANXA3
AP1S2 APOBEC3B APOBEC3D APOBEC3F APOBEC3G APOBEC3H ARG2 ARHGAP18 ARHGAP21 ARHGAP6 ARHGDIB ARL15 ARL6IP5 ARMC3 ARMC8 ARMCX3 ARMCX6 ARPC1B ARPC2 ARPC5 ARRB1 ASAH1 ASAP1 ASAP2 ASB8
ATE1 ATF7IP ATL1 ATP2A3 ATP5MG ATP5MGL ATP8A1 B2M BANK1 BARD1 BBOF1 BCL11A BEND2 BEX3 BEX4 BICD2 BIN2 BLOC1S6 BMP2K BMP6 BNIP2 BNIP3L BPGM BRD3 BTK
C1GALT1 CA1 CA13 CA2 CABP5 CALHM5 CALM1 CALM3 CAMTA1 CAP1 CAPZA2 CARD19 CASP2 CASP3 CASP6 CATSPER1 CAVIN2 CBL CCDC175 CCL5 CCND3 CCNDBP1 CCPG1 CD226 CD36
CD40LG CD82 CD84 CD9 CD99 CDC14B CDC14C CDC42SE2 CDKL1 CDKN1A CDKN2D CDYL CELF2 CFAP161 CGRRF1 CHD9 CHURC1-FNTB CLCN3 CLDN5 CLEC12A CLEC1B CLEC2L CLIC4 CLIP2 CMC2
CMIP CMTM1 CMTM2 CMTM5 CMTM6 CNST CORO1C COTL1 CPNE5 CRACD CRBN CTDSPL CTSA CTSW CTTN CXCL1 CXCL2 CXCL3 CXCL5 CXCL6 CXCR2 CXXC4 CYB5R1 DAAM1 DAB2
DAPP1 DAZAP2 DCAF12 DCK DCLRE1A DCUN1D1 DENND2C DGKD DGKG DIMT1 DMAC2L DMTN DNAAF11 DNAH12 DNAJB6 DNAJC9 DNM3 DOK2 DOK3 DPCD DSE DUSP22 DYNLL1 DYNLRB1 DYTN
EFCAB3 EFHC2 EGF EHD3 EIF1AX EIF1AY EIF1B EIF2AK1 EIF4E EIF4G3 ELF1 ELK3 ELOVL7 EMC3 EMP3 ENDOD1 ENKUR ENO2 EPB41 EPB42 ESAM F13A1 F2R F2RL3 FAM110A
FAM81B FAXDC2 FBXO7 FCER1G FCGR2A FCGR2B FCGR2C FECH FER FERMT3 FGFR1OP2 FHL1 FHL2 FKBP1A FKBP1C FLI1 FLNA FNTB FOSL1 FRMD3 FRMD4B FTH1 FUT8 FXYD5 FYB1
FYN G3BP2 GABARAPL2 GATA1 GATA2 GCOM1 GET1 GFI1B GGTA1 GLA GMFG GMPR GNA13 GNAQ GNAS GNAZ GNB5 GNG11 GNG8 GP1BA GP5 GP6 GP9 GPD2 GPR55
GPSM3 GPX1 GRAP2 GRHL1 GRK5 GSTO1 GTF3C6 GUCY1A1 GUCY1B1 GYPA GYPB GYPC GYPE GZMB GZMH H2AC18 H2AC19 H2AC20 H2AC4 H2AC8 H2BC11 H2BC13 H2BC18 H2BC5 H3-3A
H3-5 H3C13 H3C14 H3C15 H3C2 H4C1 H4C11 H4C12 H4C13 H4C14 H4C15 H4C16 H4C2 H4C3 H4C4 H4C5 H4C6 H4C8 H4C9 HACD4 HBA1 HBA2 HBB HBD HBE1
HBG1 HBG2 HBQ1 HBZ HCST HEMGN HK1 HMGB1 HSBP1 HTR2A ICAM2 IFI27 IFI27L1 IFI27L2 IFIT1 IFIT1B IGF2BP3 ILK INAFM2 INKA1 INKA2 IPCEF1 IRAG2 ISCA1 ISCU
ITGA2B ITGB3 ITGB3BP ITM2A ITM2B JAK2 JAM3 JARID2 KAT6A KCNA3 KCTD20 KIAA0513 KIF2A KIF3C KLF1 KLHL6 KMT2C KRT1 LAMP5 LAMTOR1 LANCL3 LAT LDAF1 LDHB LDLRAP1
LEPROT LGALS12 LGALSL LIMS1 LPAR5 LRBA LRP12 LRRC32 LRRC8B LSM1 LTBP1 LUC7L2 LXN LY6G5C LY6G6D LY6G6F LYL1 LYN LYPLAL1 MADD MAML3 MAP1A MAP1LC3B MAP1LC3B2 MAP2K3
MAP3K5 MAP3K7CL MAP4K2 MAP4K5 MAPRE2 MARCHF2 MARCHF8 MAX MBD5 MBNL1 MBOAT2 MBP MCEMP1 MCTP1 MCU MCUR1 MED12L MEF2C MEIS1 MFAP3L MFSD1 MFSD2B MICU1 MINDY1 MITF
MKRN1 MKRN4P MLC1 MLH3 MLLT3 MMD MMRN1 MOB1A MOB1B MOB3C MORC1 MPIG6B MPL MPP1 MSANTD3 MSRB3 MT-ATP8 MT-ND1 MTFR1L MTHFD2 MTHFD2L MTURN MXI1 MYCT1 MYL1
MYL12A MYL12B MYL4 MYL6 MYL9 MYLK MYZAP NAP1L1 NCK2 NCOA4 NDUFA5 NDUFA6 NDUFAF3 NEXN NFE2 NIN NPPA NR4A2 NRGN NT5C3A NT5M NUTF2 OAZ1 ODC1 OPA1
OR2B2 OR2B6 OR2L13 OR2W3 ORAI2 OSBP2 OST4 OSTF1 OXTR P2RX1 P2RY1 P2RY12 PADI4 PAIP2 PANX1 PARK7 PARVB PBX1 PCGF5 PCMTD1 PCNP PCP2 PCYT1B PDCD10 PDE3A
PDE4D PDE5A PDGFA PDGFC PDK1 PDK3 PDLIM1 PDZK1IP1 PEAR1 PELI2 PF4 PF4V1 PGK2 PGM2L1 PGRMC1 PHKB PHOSPHO1 PHTF2 PIK3CG PIP4K2A PIP4P2 PIP5K1B PKHD1L1 PKIA PKM
PLA2G12A PLA2G4A PLAAT1 PLAC8 PLCH1 PLEK PLEKHO1 PLXDC2 PNMA1 PNP POC1B POLR2M PPBP PPM1A PPP1R14A PPP1R15A PRKACB PRKAR1B PRKAR2B PRKCB PRKCD PRKCQ PRKG1 PRMT2 PRUNE1
PSTPIP2 PTAFR PTCRA PTGIR PTGS1 PTP4A2 PTPN12 PTPN18 PTPRJ PTPRN PVALB PXK PXT1 QTMAN RAB11A RAB27B RAB2B RAB30 RAB31 RAB32 RAB37 RAB6A RAB6C RAB6D RAB8A
RABGAP1L RAP1B RAP1BL RAP1GDS1 RAP2B RASA3 RASGRP2 RBM38 RBX1 RC3H2 RCHY1 RDH11 REXO2 RFLNB RFX3 RGS10 RGS18 RGS6 RHAG RHCE RHD RHOBTB1 RHOF RIOK3 RIPOR2
RIT1 RNF11 RNF24 RO60 ROCK2 RPA1 RSPH9 RSU1 RUFY1 RYBP RYR2 S100A4 S100A8 SAT1 SAV1 SAXO6 SCFD2 SCGB1C1 SCGB1C2 SCLT1 SEC14L1 SEC14L5 SECISBP2 SELL SELP
SEMA4D SEPTIN11 SEPTIN5 SEPTIN6 SEPTIN7 SERF2 SERINC3 SERPINB1 SFT2D1 SH3BGRL SH3BGRL2 SH3BGRL3 SH3TC2 SHOC2 SIAE SIDT1 SKAP2 SKP1 SLA2 SLC10A3 SLC14A1 SLC18A2 SLC24A3 SLC25A37 SLC25A39
SLC2A14 SLC2A3 SLC35D3 SLC40A1 SLC44A2 SLC4A1 SLC6A4 SLC8A3 SLC9A9 SLFN14 SLMAP SMIM1 SMIM3 SMIM5 SMOX SNAP23 SNCA SNN SPARC SPART SPECC1 SPOCD1 SPTA1 SPTB SPX
SRGN SRSF6 SRSF8 SSBP2 SSX2IP ST8SIA6 STK26 STK4 STMP1 STOM STON2 STRADB STX11 STXBP2 SUCNR1 SUSD1 SV2C SVIP SWI5 SYK TAGLN2 TAL1 TANGO2 TAOK1 TAOK3
TAX1BP3 TBPL1 TBXA2R TBXAS1 TC2N TENT5C TESPA1 TET2 TEX9 TGFB1I1 THBS1 THEM5 TIMP1 TLK1 TLN1 TLR5 TM2D2 TM6SF1 TMCC2 TMEM140 TMEM158 TMEM185A TMEM40 TMEM50A TMEM91
TMOD1 TMOD3 TMSB15A TMSB4X TNFSF13B TNFSF4 TNIK TNNC2 TPM4 TPP1 TPST2 TRAK2 TRAPPC1 TRAPPC2 TRAPPC3L TREML1 TRIM58 TSC22D1 TSC22D3 TSPAN18 TSPAN2 TSPAN32 TSPAN33 TSPAN5 TTC33
TTC39B TTC7B TUBA1A TUBA4A TUBA8 TUBB1 TUBGCP4 TWSG1 TXNL4B TZMP1 UBASH3B UBB UBE2E3 UBE2F UBE2H UBL4A UBXN2A UCP2 UIMC1 UNC13D UQCRH UQCRHL USP15 UXS1 VAMP7
VCF1 VCL VDAC3 VEPH1 VPS41 VSIG2 VSIR WASF2 WASF3 WDR44 WFDC3 WIPF1 XIRP2 XK XPNPEP1 XPO7 YBX3 YIPF6 YOD1 YPEL5 YWHAE YWHAH YWHAZ ZBTB34 ZCCHC17
ZEB2 ZFAND1 ZGLP1 ZNF185 ZNF267 ZNF836 ZNF841
